Organism: Sus scrofa
Source: miEAA, miRBase Seed family mature

microRNAs (1):
ssc-miR-194b-3p

microRNA set: CAGUGGA
